FDFT1
Homo sapiens, Harmonizome dataset Pathway Commons Protein-Protein Interactions

farnesyl-diphosphate farnesyltransferase 1. This gene encodes a membrane-associated enzyme located at a branch point in the mevalonate pathway. The encoded protein is the first specific enzyme in cholesterol biosynthesis, catalyzing the dimerization of two molecules of farnesyl diphosphate in a two-step reaction to form squalene. [provided by RefSeq, Jul 2008] (NCBI Entrez Gene Database, 2222)

Link: http://www.ncbi.nlm.nih.gov/gene/2222
Set type: interacting protein
Association: protein-protein associations from low-throughput or high-throughput protein-protein interaction data
Measurement: association by data aggregation

Genes (969):
KARS1, XPO4, ZW10, ATAD1, ATXN10, ERAP1, H2BC11, SLC25A3, ATL3, KANK2, TRAP1, PRDX6, PDHA1, XRCC5, CAPZB, ACADVL, LANCL1, NDUFS1, RPL29, COMT, DDX47, LMAN2, TIMM50, CPSF7, PRKAR2A,
ATP5PO, NDUFV2, EIF3D, KIDINS220, BABAM2, PTK2B, HSP90AA4P, DNM1L, NSF, EIF3F, KRAS, PHB1, PICALM, GDPD1, SF3B1, TRIP13, SDHA, ILK, MED17, DHCR7, TSPAN8, SURF4, SMC1A, SIPA1, RPS16,
PSMD3, ARFGEF1, MYL6, PSMA2, SCFD1, PRPF4, CAP1, DIMT1, DUSP23, RABL6, APEH, SNRPE, MYO1E, TUBB4B, ATP5F1B, ARL6IP1, ACP1, DHCR24, CLPX, NCLN, SCRIB, TBC1D15, GRK2, PLS3, KPNA2,
RPS24, HARS1, SEPTIN2, LRRC8C, ALDH2, XPO5, RPS26, XRCC6, MOGS, IDH1, LGALS4, HDAC1, OGDH, REPS1, PLEK2, ELMO2, LLGL2, TOMM70, SUN2, ARPC4, MSN, CSNK2A1, COPG2, SEC61A1, CNOT11,
PRKAG1, GLRX3, EIF4G3, NAPA, IPO8, ANXA1, TTC39B, PAFAH1B2, YES1, H2AC1, AIP, ILF3, RPL6, AARS1, RPL14, LRRC59, PELP1, TUBB3, KIF5B, CLCC1, CCT3, CBX3, SF3A1, ADD1, ERLIN1,
SUB1, PPP2R1A, AKR1C1, EPB41L2, GCN1, RNH1, MRPS6, SARNP, PLS1, KPNB1, SNAPIN, CD9, POLR1C, TECR, TBC1D4, RPS10, MDM2, YTHDF2, EIF3K, PGRMC2, GMPS, FLOT1, PPP2CA, GDI2, MACF1,
ESYT1, NTPCR, AP3B1, NUDT4, HMGB1, HSP90AA1, UBE3C, NEK9, IMPDH2, ZYX, CERS1, MDH2, PPA2, SLC3A2, NDUFA5, IGF2BP3, EPN1, MCM3, DDX20, PGRMC1, CORO1B, ATP2B4, MED12, DARS1, APOBEC3C,
PABPC1, SMAP2, MCM6, ATP2B2, PPP6C, TM9SF4, SRP72, SLC25A5, ATP2B1, STOM, CFL1, CAND1, SYNCRIP, SUCLA2, AIFM1, UCK2, MED4, RBBP4, SNX5, GALE, PRMT1, ATP6V1H, RAB6A, NONO, MRPS28,
CUL4B, UBC, DNM2, PPP2R2A, STT3B, UBE2N, NUCLEOLIN, RPL10A, ANXA5, B3GAT3, TFRC, PCBP2, KRT31, CAPRIN1, DNAJC9, PSMB2, VCP, RUVBL1, GRK3, PRKCB, CCT4, CARS1, PSMA5, UBD, RAI14,
ITGB2, PKM, MRPS23, GSTK1, RDH11, DDB1, BAG6, SACM1L, MED20, HSP90AB2P, SLC1A5, IDH2, PTOV1, LSM12, ACSL1, TUBB6, RNPEP, SNAP23, CELF2, SRP14, YWHAH, FYB2, SRP54, RARS1, HADHA,
LPCAT2, PPT1, PRKCD, SFXN3, SPAG5, RPL7, ITGA6, YWHAE, GLP1R, NIBAN1, PDCD5, SND1, IKBKG, DNAJA2, RTRAF, ALYREF, APMAP, SRPK1, ADAP1, HLA-C, SLC7A5, ITGB4, COPB2, ERGIC3, PSMC5,
AP2A1, FANCI, CNN2, NAPG, DNAJB1, RPA2, DOCK8, SRPRA, PRMT5, STXBP5, CARD9, CNOT10, ATAD3B, HMGB2, HSP90AB4P, ENO1, EHD1, MCM2, PDIA6, PRKACB, USP39, CLNS1A, U2AF1, FUS, ABCD1,
ACSL4, PRKACA, VAT1, CKAP4, RPL12, SF1, ATP5F1C, HM13, YWHAQ, SEPTIN9, PTPN9, TMOD3, CLIC2, TUFM, PSMG2, CLGN, MED9, PLOD1, SCCPDH, SFXN1, RPL8, MX1, RALY, PPP1CC, ALDH3A2,
FARSB, FAF2, STXBP2, GPAT4, HNRNPR, ST13, HLA-H, SMARCB1, RAD23B, GNAI2, GSTO1, TTI1, HSP90B1, DLD, HNRNPDL, B3GNT1, MTA2, PSMC3, TRIM28, RAC1, ATP5PB, PSMD14, STIP1, HSPG2, HSPA5,
GFPT1, KRT10, PITPNB, GTPBP4, TGM2, EXOC5, NRDC, RPLP0, TMOD2, SRSF1, PSMC4, CLPB, RPS15, RANBP1, LRPPRC, CLIC1, COPA, PPP2CB, LETM1, AP2M1, PUF60, ATR, GOLGA2, NDUFS3, CSDE1,
SEPTIN7, STON2, ACSL3, PPID, RAB10, NSDHL, SLC25A1, RPA1, QKI, YWHAG, MRPS34, RPS6KA3, ARHGAP4, CHMP4B, IDI1, EIF3B, DNAJA1, PTPN1, WRNIP1, PCBP1, EMG1, DRG1, RCC1, KHSRP, NDUFA2,
H2AZ2, NOP58, PIKFYVE, TXNDC5, HAT1, MON2, CAPN2, CDH1, STX4, MED14, FLNA, TMEM161A, NDUFA9, MYL12B, CCT5, GLUD1, TNPO2, DDX18, ACSL5, DDX1, PI4KA, ATG7, C1QBP, SNRPA, YWHAZ,
FBXO6, TUBA1C, MAPK1, ETHE1, DNM3, PTGES3, P4HA1, TKT, TMX1, SMC3, TMPO, PIGS, BROX, RCC2, RTCB, COLGALT1, HSPD1, AUP1, UBE2M, CNOT3, ATAD3C, OSBPL8, AGPAT5, ALAD, TPD52L2,
RPS23, VAPA, NDUFS2, RPL23A, HNRNPH1, HSP90AB1, PPP1CB, RAP2B, VDAC2, KIF5A, NIPSNAP2, POLD1, RPL5, TUBAL3, USP15, FN1, MAP4, MED25, ACTN2, PFKP, ACOT13, MED13L, KTN1, BAG2, CTNNB1,
LDHB, CORO7, POTEE, RSU1, EPS15, MYO1F, AFDN, TPM3, HACD3, H1-5, RPL27A, UQCRC2, ATP1B3, GNA13, DYNC1LI1, AGPS, ECPAS, RPL3, RPS6KA1, ACTG1, SSRP1, STAT3, ELAVL1, ARPC3, STARD10,
HEATR3, GNPAT, CUL4A, MED27, PSMB3, G6PD, HECTD1, TFAM, IPO4, TOR1AIP1, HSPA1B, NAT10, DHX30, SEC24C, RPN2, SCO2, ACTG2, RAB8A, RALB, SLC25A12, ZMPSTE24, SCP2, EIF2S3, AFG3L2, SGPL1,
RRM1, HEATR1, AIMP1, RPL31, ALDH1B1, TAF1, AKT1, DHX9, NIPSNAP1, VPS28, CANX, MTDH, RUVBL2, ALDH18A1, ATAD3A, FAU, CYRIA, RAB35, KRT2, STT3A, WASHC5, RAB2A, RPS25, EGFR, MED29,
ATP6V1B2, ATP6V1A, FEN1, ARL2, EIF4G1, TUBB4A, PDCD6IP, SNRPB, PDCD10, H2BC12L, ARHGEF2, RAC2, LGALS1, ATP1A2, DNAJB12, LARS1, VPS26A, ANXA2, TPP1, ATP4A, PKN2, CIP2A, M6PR, OGDHL, DLST,
G3BP1, ARHGEF1, CCT8, PSMB5, HADHB, VCL, ARF3, GAPDH, ARF4, FAR2, POLR2B, CLPTM1, RPL36, BZW2, ZC3H15, NACA, EEF2, CCNC, HDAC10, KRT5, CORO1C, PGAM5, FANCD2, BCAP31, SQOR,
HAX1, CUL3, SNRPD3, TNPO1, FASN, HNRNPK, LPCAT1, TTLL12, HNRNPF, LCP1, BZW1, PSMD12, ANP32B, SEPTIN11, KLC1, SRSF3, RALA, HNRNPD, HMGA1, CAPZA1, DSTN, XPO7, SF3A3, CSE1L, TK1,
OLA1, NUP205, TMED9, EIF5B, KRT1, LASP1, HSPA9, VASP, FSCN1, HSDL2, CTNND1, GNAO1, AP2A2, MED8, RPL13A, RAN, ARFGEF2, SSBP1, TPD52, IQGAP1, SRP68, MED16, TMEM43, CYP51A1, RPL4,
LGALS3, RPL24, LRBA, VPS51, MPP1, VTA1, ARHGAP8, EIF5, DNM1, NCSTN, CACYBP, VARS1, IMMT, PAICS, MYH10, CNOT9, TMEM33, ITGB1, RFC3, TRAFD1, NLRX1, SSB, SH3BP1, HLA-A, RAB7A,
SPTLC2, AP1B1, PDHB, TAGLN2, CCT7, SEC22B, PDS5A, DYNC1H1, PRPF19, RAB11A, ACBD5, MRPL13, SART3, SCFD2, UNC45A, PDZD8, GNAT3, RPN1, SAR1A, AKAP8L, ACOT8, ATP5F1A, EIF4H, ALDH1L2, RPS6KA2,
HNRNPH2, CHI3L1, SERPINH1, AP2B1, ATP2A3, LMBR1, PDAP1, ATP2A1, DDX6, GART, GFPT2, ACTR3, TBCD, PDIA3, PSMD13, CAD, CYTH2, EHD4, DHRS7B, PLAA, NUP155, SUPT5H, HSPA8, SMNDC1, TUBB1,
ACTN4, ATP1A3, OPLAH, CPT1A, PLIN3, CLTB, IPO5, RAB5B, RAB14, ADD3, LDHA, EIF3H, DDOST, CDC37, GNA12, RAB5C, MED24, NHP2, HNRNPM, EFTUD2, SRPRB, CCT6A, ACTBL2, MED26, AHNAK,
FERMT3, CYFIP2, NPM1, CYTH1, SNU13, PRDX3, UBL4A, PDLIM5, CTPS1, KLHDC2, BMP2K, ITGAV, MED13, POLR2C, MTX1, ILKAP, DTYMK, IGF2R, EPHX1, ABCF1, CKAP5, MDN1, TMEM109, SEC23B, RPS7,
PGK1, SPTAN1, PRPS2, COPB1, PSMD2, ARL8B, ACTN3, SEC61B, MYH9, IARS1, DPM1, SEC63, SLC25A13, NUP210, RPL35, SRP9, CNOT1, PA2G4, PYCR2, DHX15, YWHAB, DHRS7, PABPC4, ARL1, EPB41,
MED23, OTULINL, QARS, ATP2A2, PABPC3, CPNE1, STXBP3, EIF4A1, CYFIP1, SPTLC1, ACTB, ALDOA, AIMP2, PRKDC, PRR4, CSTF1, IKBKB, MARCKSL1, GNAS, GNAI3, LBR, NOMO1, SLC25A24, MCM4, GAR1,
HLA-B, RPL15, ATP2B3, ACACA, RAP1B, TPR, VAC14, SNRNP70, RPL28, POLR2A, SRSF9, GALK1, PHLDB1, CCT2, NARS1, EEF1B2, COPG1, CSTF3, FNTA, EMD, RRAS, FLOT2, CYRIB, PSTPIP1, PSMD6,
ATP1A1, SHPRH, SET, MAPRE1, ACLY, ARF6, ESYT2, MYH14, CHMP2A, RPLP2, MRTO4, VSNL1, XRCC4, EEF1D, HSD17B4, PSMD7, NECAP2, COPE, FLNB, ZWILCH, DIAPH1, XPOT, DYNC1LI2, CLTC, ADK,
KCTD12, PTGES2, HSD17B12, RHEB, CSNK2B, RAE1, VPS35, YBX1, PCNA, AHCY, PSMG1, AP3S1, TUBA1B, CDK1, RFLNA, TARS1, ITGA5, ITGB5, FAR1, RBM12, CYTH3, EPCAM, MED15, CTPS2, CLIC5,
ACTN1, MYO18A, ATP1A4, NCAPG, YME1L1, PHGDH, FKBP8, PLLP, ITGA4, NUP93, PSMC6, UBE2L3, SRI, EIF4A2, RDH13, PFKL, IPO7, IPO9, UBA7, DYNC1I2, PSMD1, PSMB1, HUWE1, ARHGEF7, NAA15,
IKBIP, KRT18, CPSF6, GARS1, PSMD11, PSMA6, PGAM1, RAB11B, DCTN2, TTC9C, ARCN1, CAMK2D, TLN1, BUB3, XPO1, SPTBN1, SERPINB8, WDR77, RTN4, SMCHD1, SCAMP3, MYL4, HSP90AA2P, DAB2, EEF1G,
GNAL, ARHGAP1, KIF5C, PPP1CA, NCBP1, UBA1, CAT, CDK19, MARS1, TUBB8, ARF5, NCKAP1L, MSH2, DPYSL2, CYB5R3, SCYL1, RPL21, RAB4A, ERLIN2
